# L-methionine metabolic process

Organism: Arabidopsis thaliana
Source: Gene Ontology annotations
Aspect: biological process
Evidence codes: IEA electronic annotation; IMP mutant phenotype

The chemical reactions and pathways involving L-methionine (2-amino-4-(methylthio)butanoic acid), a sulfur-containing, essential amino acid found in peptide linkage in proteins.

Genes annotated directly (2):
- MTO3 (S-adenosylmethionine synthetase family protein): acts upstream of or within, IMP PMID:11844113
- ATB' GAMMA (Protein phosphatase 2A regulatory B subunit family protein): acts upstream of or within, IMP PMID:21571669

Genes annotated directly: involved in, IEA (5):
AT1G33320, MGL, MTHFR1, MTHFR2, MTO1

Further genes annotated to more specific terms (22):
MS3, HSK, ARD3, AK-HSDH II, ARD1, AT4G34840, CBL, HMT-1, HMT2, AT1G50110, HOG1, AT5G53850, SAHH2, MTN1, ARD4, ATARD2, MS2, AT2G05830, HMT3, AK-HSDH I, MTK, ATMS1

Identifier: GO:0006555
Synonyms: methionine metabolism
Parent terms: is a sulfur amino acid metabolic process; is a proteinogenic amino acid metabolic process
Child terms with annotated genes: L-methionine catabolic process (1); L-methionine cycle (12); L-methionine biosynthetic process (15)
